Organism: Homo sapiens
Source: DISEASES (Jensen lab), knowledge channel; confidence from 1 to 5

Genes annotated directly (1):
- PQBP1 (polyglutamine binding protein 1): confidence 5, MedlinePlus

Term: Renpenning syndrome
An intellectual disability that is characterized by small head size (microcephaly), long narrow face, short stature, small testes, and intellectual deficit which follows X-linked inheritance and presents most often in males.
Identifier: DOID:0060179
Synonyms: Golabi-Ito-Hall syndrome; Hamel Cerebropalatocardiac Syndrome; MRX55; MRXS3; MRXS8; Porteous Syndrome
Parent terms: is a syndromic X-linked intellectual disability; is a X-linked recessive disease; is a cerebral palsy
